oleoyl-CoA ligase activity (GO:0090434)
Homo sapiens, miEAA, GO Annotations indirect mature

microRNAs (144):
- hsa-miR-1249-5p
- hsa-miR-6769b-3p
- hsa-miR-6127
- hsa-miR-4739
- hsa-miR-6771-3p
- hsa-miR-340-3p
- hsa-miR-6885-3p
- hsa-miR-1273h-5p
- hsa-miR-4257
- hsa-miR-4747-5p
- hsa-miR-5196-5p
- hsa-miR-6778-5p
- hsa-miR-4711-5p
- hsa-miR-192-5p
- hsa-miR-3183
- hsa-miR-4731-5p
- hsa-miR-191-5p
- hsa-miR-7106-5p
- hsa-miR-3612
- hsa-miR-650
- hsa-miR-7160-5p
- hsa-miR-4695-5p
- hsa-miR-6511a-3p
- hsa-miR-764
- hsa-miR-93-3p
- hsa-miR-3689b-3p
- hsa-miR-4728-5p
- hsa-miR-512-5p
- hsa-miR-6779-5p
- hsa-miR-7155-5p
- hsa-miR-34a-5p
- hsa-miR-330-5p
- hsa-miR-1-3p
- hsa-miR-5690
- hsa-let-7b-5p
- hsa-miR-6872-5p
- hsa-miR-6729-3p
- hsa-miR-6764-3p
- hsa-miR-3977
- hsa-miR-7977
- hsa-miR-4798-3p
- hsa-miR-6817-3p
- hsa-miR-103a-2-5p
- hsa-miR-199a-5p
- hsa-miR-6884-5p
- hsa-miR-1910-3p
- hsa-miR-4271
- hsa-miR-6715a-3p
- hsa-miR-6129
- hsa-miR-6715b-3p
- hsa-miR-4756-5p
- hsa-miR-374a-5p
- hsa-miR-6824-3p
- hsa-miR-19b-3p
- hsa-miR-6780b-5p
- hsa-miR-4779
- hsa-miR-552-3p
- hsa-miR-4478
- hsa-miR-149-3p
- hsa-miR-4252
- hsa-miR-6827-3p
- hsa-miR-142-3p
- hsa-miR-193b-5p
- hsa-miR-510-5p
- hsa-miR-3664-3p
- hsa-miR-6130
- hsa-miR-518c-5p
- hsa-miR-5004-5p
- hsa-miR-1321
- hsa-miR-6840-3p
- hsa-miR-377-5p
- hsa-miR-6511a-5p
- hsa-miR-3121-5p
- hsa-miR-665
- hsa-miR-7151-3p
- hsa-miR-6516-5p
- hsa-miR-7154-3p
- hsa-miR-4723-3p
- hsa-miR-6883-5p
- hsa-miR-485-5p
- hsa-miR-6783-5p
- hsa-miR-6086
- hsa-miR-4498
- hsa-miR-30d-5p
- hsa-miR-326
- hsa-miR-3689c
- hsa-miR-205-5p
- hsa-miR-4492
- hsa-miR-1827
- hsa-miR-6780a-5p
- hsa-miR-6133
- hsa-miR-3151-5p
- hsa-miR-7854-3p
- hsa-miR-6855-5p
- hsa-miR-6515-5p
- hsa-miR-6511b-3p
- hsa-miR-335-5p
- hsa-miR-3929
- hsa-miR-4505
- hsa-miR-154-5p
- hsa-miR-6807-5p
- hsa-miR-4684-5p
- hsa-miR-1234-3p
- hsa-miR-30b-3p
- hsa-miR-1233-5p
- hsa-miR-5787
- hsa-miR-2467-3p
- hsa-miR-4510
- hsa-miR-4746-3p
- hsa-miR-6499-3p
- hsa-miR-4283
- hsa-miR-4740-3p
- hsa-miR-3680-5p
- hsa-miR-3614-5p
- hsa-miR-7162-3p
- hsa-miR-4433a-3p
- hsa-miR-3170
- hsa-miR-6799-5p
- hsa-miR-7107-5p
- hsa-miR-5694
- hsa-miR-16-5p
- hsa-miR-4768-3p
- hsa-miR-92a-2-5p
- hsa-miR-3191-5p
- hsa-miR-6892-3p
- hsa-miR-6894-5p
- hsa-miR-762
- hsa-miR-5001-5p
- hsa-miR-6797-5p
- hsa-miR-185-3p
- hsa-miR-19a-3p
- hsa-miR-1260b
- hsa-miR-4725-3p
- hsa-miR-4537
- hsa-miR-455-3p
- hsa-miR-1224-3p
- hsa-miR-4489
- hsa-miR-3937
- hsa-miR-23a-3p
- hsa-miR-1260a
- hsa-miR-6785-5p
- hsa-miR-3689a-3p
- hsa-miR-6500-3p
- hsa-miR-6134
